GO term: lipoate synthase activity
Species: Schizosaccharomyces pombe
Database: Gene Ontology annotations
Description: Catalysis of the reaction: [[Fe-S] cluster scaffold protein carrying a second [4Fe-4S]2+ cluster] + N(6)-octanoyl-L-lysyl-[protein] + 2 oxidized [2Fe-2S]-[ferredoxin] + 2 S-adenosyl-L-methionine + 4 H+ = [[Fe-S] cluster scaffold protein] + N(6)-[(R)-dihydrolipoyl]-L-lysyl-[protein] + 4 Fe3+ + 2 hydrogen sulfide + 2 5'-deoxyadenosine + 2 L-methionine + 2 reduced [2Fe-2S]-[ferredoxin].
Identifier: GO:0016992
Synonyms: lipoic acid synthase
Parent terms: is a sulfurtransferase activity
Aspect: molecular function
Evidence codes: IBA biological aspect of ancestor; IEA electronic annotation

Genes annotated directly (1):
- lip5 (lipoic acid synthetase Lip5): enables, IEA; IBA
